Organism: Homo sapiens
Source: ChEA3 tissue library, colon
Content: genes co-expressed with the factor in samples of this tissue

Co-expressed genes (300):
GOLGA4, CHD9, AKAP9, DNAJC13, TRIP11, NIPBL, SCAF11, PBRM1, ASH1L, PHACTR2, BOD1L1, GCC2, CEP350, KTN1, APC, NRIP1, DMXL1, KMT2C, ANKRD12, SPTBN1, GOLGB1, AKAP11, LMBRD2, RSF1, ARHGAP21,
SETD2, CCDC186, ROCK2, ARHGAP5, TRIP12, ZBTB38, DICER1, TLK1, USF3, BLTP1, ANKRD17, NCOR1, UTRN, CDC42BPA, BPTF, SACK1B, DIAPH2, ARHGEF12, CRYBG3, STRN, PHF3, RC3H1, PURA, EVI5, MIA3,
VPS13D, ARFGEF1, VPS13C, TMF1, PRRC2C, SMC5, GOLIM4, BRD10, RAD50, IQGAP1, MACF1, AFF4, ERBIN, LRP6, ARID2, MSH3, RAB3GAP2, BDP1, BRWD3, PRR14L, RALGAPA1, ZNF462, RAPGEF2, EPS15, N4BP2,
NCOA2, TUT7, MAP4K3, SCAF8, BMP2K, PARD3B, LCOR, FMN1, BIRC6, BLTP3B, SECISBP2L, BAZ2B, EIF4G3, TNRC6B, ARID4A, ZBED6, TBL1XR1, PCM1, ZNF460, ZNF148, WDR7, VWA8, ANKHD1, MAGI3, PTPRK,
RP11-274B21.1, LATS1, KIF13A, FRYL, TTC3, UTP14C, SETX, HELZ, KDM5A, DOCK1, RAB22A, PGGT1B, CEP290, MAP3K2, ZFYVE9, ARFGEF2, WAPL, EXPH5, PLCH1, ZHX1, BIVM-ERCC5, RPS6KA3, ZNF782, SYNE2, ZNF407,
USP47, MYO9A, KAT6A, KIF5B, KMT2E, RALGAPB, RO60, MIER1, NSFP1, MAN2A1, UBN2, ERC1, ZNF644, DLG1, ANKRD50, HECTD1, STXBP5, ASXL2, BRAF, SLC35F5, SNX13, HIVEP1, KIF1B, ERCC6, UBR2,
DNAJC21, SH3D19, NEMF, TJP1, ATP11B, TOGARAM1, PDZD8, TASOR, NBAS, ATRX, RASA1, CSNK1G3, DSP, CCSER2, PCLO, TRIO, IFNK, RAB3GAP1, INO80D, FNBP1L, HERC1, VPS54, PANK3, REST, RB1CC1,
AP3B1, ATL3, LUZP1, ALMS1, WDFY3, RANBP2, PIK3C2A, NBEAL1, ZNF33A, NF1, MAML2, CDC73, SOS2, KAT6B, ATP2B1, HCFC2, UGGT1, XRN1, BMPR2, ZNF91, RAPH1, USP25, LTN1, SMC6, UBR1,
FNDC3A, SLK, ATF7IP, LNPEP, CHD6, RAPGEF5, LARP1B, ZNF652, AC096949.1, MGA, KRIT1, KIAA0232, UFL1, MLH3, LY75-CD302, CPLANE1, CCDC6, FCHO2, SPG11, USP24, ZBTB41, GSK3B, ZNF252P, ADAM10, ZFC3H1,
CD2AP, UBE3A, DDAH1, AFDN, ZNF106, ECPAS, OPA1, SOS1, RP11-731D1.1, PDS5B, NSD3, ACAP2, COBLL1, TPR, FAM135A, PAWR, AGGF1, NHLRC2, RUFY2, ZNF292, ERCC6L2, PPP1R12A, NCKAP1, IPO8, DNAJC3,
EPG5, SHOC2, ZKSCAN1, TULP4, PTAR1, CWF19L2, RREB1, ZFYVE16, LNPK, ITSN1, NDUFS1, CLOCK, TMEM184C, ZNF808, CASK, HIPK2, VCPIP1, ZNF587B, SEMA5A, SPICE1, AC026348.1, MED13, CNOT1, PSD3, EXOC6B,
HMGB3P9, PRKAR2A, ARFGEF3, USP34, RSBN1, MYCBP2, CHD7, RASAL2, CEP162, USP16, ARHGAP42, TMPPE, PARD3, FRS2, HOOK1, TOPORS, EDEM3, TRAPPC11, KMT2A, INVS, CH17-472G23.4, RALGAPA2, WASHC4, KIDINS220, SMARCA2

Transcription factor: EEA1 (early endosome antigen 1)
